beta-aspartyl-peptidase activity
Rattus norvegicus, Gene Ontology annotations

Catalysis of the cleavage of a beta-linked aspartic residue from the N-terminus of a polypeptide.

Identifier: GO:0008798
Parent terms: is a omega peptidase activity; is a threonine-type peptidase activity
Aspect: molecular function
Evidence codes: IBA biological aspect of ancestor; IEA electronic annotation; ISO sequence orthology; ISS sequence or structural similarity

Genes annotated directly (1):
- Asrgl1 (asparaginase and isoaspartyl peptidase 1): enables, IEA; ISS; IBA; ISO
